microRNA set: endoribonuclease activity
Species: Mus musculus
Database: miEAA, miRPathDB GO Molecular function mature

microRNAs (4):
mmu-miR-33-5p, mmu-miR-1a-3p, mmu-miR-222-3p, mmu-miR-206-3p
